# Breast Cancer, Familial Male

Organism: Homo sapiens
Source: Rat Genome Database disease ontology annotations
Evidence codes: IAGP association of genotype and phenotype

Genes annotated directly (1):
- PALB2 (partner and localizer of BRCA2): IAGP from ClinVar PMID:22692731

Identifier: DOID:9006414
Parent terms: is a male breast cancer; is a Breast Cancer, Familial
